Organism: Mus musculus
Source: CellMarker 2.0
Tissue: Adipose tissue
Condition: normal

Marker genes (200):
- Egr1: single-cell sequencing (PMID 29925944)
- Pfdn2: single-cell sequencing (PMID 29925944)
- Ogfrl1: single-cell sequencing (PMID 29925944)
- Gabra3: single-cell sequencing (PMID 29925944)
- Cpe (carboxypeptidase E): single-cell sequencing (PMID 29925944)
- Ifitm2: single-cell sequencing (PMID 29925944)
- S100a4: single-cell sequencing (PMID 29925944)
- Syne1: single-cell sequencing (PMID 29925944)
- Klf13: single-cell sequencing (PMID 29925944)
- Pid1: single-cell sequencing (PMID 29925944)
- Dusp1: single-cell sequencing (PMID 29925944)
- H3f3b: single-cell sequencing (PMID 29925944)
- Il6st: single-cell sequencing (PMID 29925944)
- Cd9: single-cell sequencing (PMID 29925944)
- Ecm2: single-cell sequencing (PMID 29925944)
- Eif4e3: single-cell sequencing (PMID 29925944)
- Junb: single-cell sequencing (PMID 29925944)
- Hk2 (hexokinase 2): single-cell sequencing (PMID 29925944)
- Ifitm1: single-cell sequencing (PMID 29925944)
- Myd88: single-cell sequencing (PMID 29925944)
- Pik3r1: single-cell sequencing (PMID 29925944)
- Cd81: single-cell sequencing (PMID 29925944)
- Erp44: single-cell sequencing (PMID 29925944)
- Spock2: single-cell sequencing (PMID 29925944)
- Gpnmb (glycoprotein (transmembrane) nmb): single-cell sequencing (PMID 29925944)
- Tnfsf13b (tumor necrosis factor (ligand) superfamily, member 13b): single-cell sequencing (PMID 29925944)
- Tmem176b (transmembrane protein 176B): single-cell sequencing (PMID 29925944)
- Tmem176a: single-cell sequencing (PMID 29925944)
- Mgp: single-cell sequencing (PMID 29925944)
- Mrpl12: single-cell sequencing (PMID 29925944)
- Ntf3: single-cell sequencing (PMID 29925944)
- Sned1: single-cell sequencing (PMID 29925944)
- Fam13a: single-cell sequencing (PMID 29925944)
- Cd44 (CD44 antigen): single-cell sequencing (PMID 29925944)
- Ppp1r15a: single-cell sequencing (PMID 29925944)
- Ndn: single-cell sequencing (PMID 29925944)
- Dock9: single-cell sequencing (PMID 29925944)
- Hspb2: single-cell sequencing (PMID 29925944)
- Mycbp2: single-cell sequencing (PMID 29925944)
- Zfp36: single-cell sequencing (PMID 29925944)
- AW112010: single-cell sequencing (PMID 29925944)
- Icam1: single-cell sequencing (PMID 29925944)
- Jun: single-cell sequencing (PMID 29925944)
- Casp4: single-cell sequencing (PMID 29925944)
- mt-Nd1: single-cell sequencing (PMID 29925944)
- Xbp1: single-cell sequencing (PMID 29925944)
- Srsf7: single-cell sequencing (PMID 29925944)
- Gas6: single-cell sequencing (PMID 29925944)
- Armh4 (armadillo-like helical domain containing 4): reported as 3632451O06Rik; single-cell sequencing (PMID 29925944)
- Mmp3: single-cell sequencing (PMID 29925944)
- Selenop: reported as Sepp1; single-cell sequencing (PMID 29925944)
- Pim1: single-cell sequencing (PMID 29925944)
- Usp53: single-cell sequencing (PMID 29925944)
- Lmo1: single-cell sequencing (PMID 29925944)
- Tex264 (testis expressed gene 264 ER-phagy receptor): single-cell sequencing (PMID 29925944)
- Uap1l1: single-cell sequencing (PMID 29925944)
- Podn: single-cell sequencing (PMID 29925944)
- Mt1: single-cell sequencing (PMID 29925944)
- Pros1: single-cell sequencing (PMID 29925944)
- Cox7a2: single-cell sequencing (PMID 29925944)
- Atp6-ps: reported as mt-Atp6; single-cell sequencing (PMID 29925944)
- Tmeff2: single-cell sequencing (PMID 29925944)
- Ccl19: single-cell sequencing (PMID 29925944)
- F3: single-cell sequencing (PMID 29925944)
- Nfib: single-cell sequencing (PMID 29925944)
- Ddost: single-cell sequencing (PMID 29925944)
- Rpl22l1: single-cell sequencing (PMID 29925944)
- Cfh: single-cell sequencing (PMID 29925944)
- Meox2: single-cell sequencing (PMID 29925944)
- Adh1: single-cell sequencing (PMID 29925944)
- Epha3: single-cell sequencing (PMID 29925944)
- Tm2d2: single-cell sequencing (PMID 29925944)
- Pcolce (procollagen C-endopeptidase enhancer protein): single-cell sequencing (PMID 29925944)
- Sec61g: single-cell sequencing (PMID 29925944)
- Rab11b: single-cell sequencing (PMID 29925944)
- Slc29a1: single-cell sequencing (PMID 29925944)
- Emp2: single-cell sequencing (PMID 29925944)
- Kitl (kit ligand): single-cell sequencing (PMID 29925944)
- Lsamp: single-cell sequencing (PMID 29925944)
- Klf5: single-cell sequencing (PMID 29925944)
- Ldb2: single-cell sequencing (PMID 29925944)
- Fxyd6: single-cell sequencing (PMID 29925944)
- Tgfbi: single-cell sequencing (PMID 29925944)
- Gstm2: single-cell sequencing (PMID 29925944)
- Cygb: single-cell sequencing (PMID 29925944)
- Abi3bp (ABI family member 3 binding protein): single-cell sequencing (PMID 29925944)
- Cd302: single-cell sequencing (PMID 29925944)
- Inmt: single-cell sequencing (PMID 29925944)
- Bhlhe40: single-cell sequencing (PMID 29925944)
- Cstb: single-cell sequencing (PMID 29925944)
- Gsn: single-cell sequencing (PMID 29925944)
- Socs3: single-cell sequencing (PMID 29925944)
- Ccnl1: single-cell sequencing (PMID 29925944)
- Cyp2f2: single-cell sequencing (PMID 29925944)
- Acp5: single-cell sequencing (PMID 29925944)
- Arhgdib: single-cell sequencing (PMID 29925944)
- Dnajb1: single-cell sequencing (PMID 29925944)
- Gabarapl1: single-cell sequencing (PMID 29925944)
- Med28: single-cell sequencing (PMID 29925944)
- Mid1ip1: single-cell sequencing (PMID 29925944)
- Naalad2: single-cell sequencing (PMID 29925944)
- Ccdc59: single-cell sequencing (PMID 29925944)
- Atp1a2: single-cell sequencing (PMID 29925944)
- Atp6v0e: single-cell sequencing (PMID 29925944)
- Gem: single-cell sequencing (PMID 29925944)
- Dcn: single-cell sequencing (PMID 29925944)
- Id4: single-cell sequencing (PMID 29925944)
- 4930523C07Rik: single-cell sequencing (PMID 29925944)
- Sdc2: single-cell sequencing (PMID 29925944)
- Rpl3: single-cell sequencing (PMID 29925944)
- Rbms3 (RNA binding motif, single stranded interacting protein): single-cell sequencing (PMID 29925944)
- Bgn (biglycan): single-cell sequencing (PMID 29925944)
- Lrp6: single-cell sequencing (PMID 29925944)
- Mbd1: single-cell sequencing (PMID 29925944)
- Deptor: single-cell sequencing (PMID 29925944)
- Jund: single-cell sequencing (PMID 29925944)
- Nrp1: single-cell sequencing (PMID 29925944)
- Vit: single-cell sequencing (PMID 29925944)
- Cst3: single-cell sequencing (PMID 29925944)
- Fmo2: single-cell sequencing (PMID 29925944)
- Adcyap1r1: single-cell sequencing (PMID 29925944)
- Ftl1: single-cell sequencing (PMID 29925944)
- Igfbp3: single-cell sequencing (PMID 29925944)
- Cxcl16: single-cell sequencing (PMID 29925944)
- Zhx3: single-cell sequencing (PMID 29925944)
- Ghr: single-cell sequencing (PMID 29925944)
- Eif4ebp1: single-cell sequencing (PMID 29925944)
- Sap18: single-cell sequencing (PMID 29925944)
- Mgst3: single-cell sequencing (PMID 29925944)
- Trim47: single-cell sequencing (PMID 29925944)
- Nmb: single-cell sequencing (PMID 29925944)
- Ifi207: reported as AI607873; single-cell sequencing (PMID 29925944)
- Cebpb: single-cell sequencing (PMID 29925944)
- Il11ra1: single-cell sequencing (PMID 29925944)
- Tspan17: single-cell sequencing (PMID 29925944)
- Fth1: single-cell sequencing (PMID 29925944)
- Cryab: single-cell sequencing (PMID 29925944)
- Gdf10: single-cell sequencing (PMID 29925944)
- Tspan11: single-cell sequencing (PMID 29925944)
- Cxcl12: single-cell sequencing (PMID 29925944)
- Med8: single-cell sequencing (PMID 29925944)
- Entpd2: single-cell sequencing (PMID 29925944)
- Arln: single-cell sequencing (PMID 29925944)
- Rspo1 (R-spondin 1): single-cell sequencing (PMID 29925944)
- Cebpg: single-cell sequencing (PMID 29925944)
- Ndufb6: single-cell sequencing (PMID 29925944)
- Shox2: single-cell sequencing (PMID 29925944)
- Osr1: single-cell sequencing (PMID 29925944)
- Ssbp2: single-cell sequencing (PMID 29925944)
- Cyp1b1: single-cell sequencing (PMID 29925944)
- Ftl1-ps1: reported as Gm10116; single-cell sequencing (PMID 29925944)
- Cp: single-cell sequencing (PMID 29925944)
- Usp25: single-cell sequencing (PMID 29925944)
- mt-Co1: single-cell sequencing (PMID 29925944)
- Myc (Myc proto-oncogene, bHLH transcription factor): single-cell sequencing (PMID 29925944)
- Tmem106a: single-cell sequencing (PMID 29925944)
- Map1lc3a: single-cell sequencing (PMID 29925944)
- Cav1: single-cell sequencing (PMID 29925944)
- Ranbp1 (RAN binding protein 1): single-cell sequencing (PMID 29925944)
- Ndrg2: single-cell sequencing (PMID 29925944)
- Arhgap15: single-cell sequencing (PMID 29925944)
- Klf9: single-cell sequencing (PMID 29925944)
- Sra1: single-cell sequencing (PMID 29925944)
- Serp1: single-cell sequencing (PMID 29925944)
- Clec11a: single-cell sequencing (PMID 29925944)
- Cxcl1: single-cell sequencing (PMID 29925944)
- Acvr2a: single-cell sequencing (PMID 29925944)
- Il17d (interleukin 17D): single-cell sequencing (PMID 29925944)
- Maged2: single-cell sequencing (PMID 29925944)
- Lhfp: single-cell sequencing (PMID 29925944)
- Bri3: single-cell sequencing (PMID 29925944)
- Igf1: single-cell sequencing (PMID 29925944)
- Eif1: single-cell sequencing (PMID 29925944)
- Ifngr1: single-cell sequencing (PMID 29925944)
- Il6: single-cell sequencing (PMID 29925944)
- Gask1b: reported as Fam198b; single-cell sequencing (PMID 29925944)
- Ier2: single-cell sequencing (PMID 29925944)
- Dbi: single-cell sequencing (PMID 29925944)
- Steap4: single-cell sequencing (PMID 29925944)
- Oat: single-cell sequencing (PMID 29925944)
- Ppp3ca (protein phosphatase 3, catalytic subunit, alpha isoform): single-cell sequencing (PMID 29925944)
- C2: single-cell sequencing (PMID 29925944)
- Fgf7: single-cell sequencing (PMID 29925944)
- Osmr: single-cell sequencing (PMID 29925944)
- Cisd1: single-cell sequencing (PMID 29925944)
- Vtn: single-cell sequencing (PMID 29925944)
- Rgs16: single-cell sequencing (PMID 29925944)
- Nrip1: single-cell sequencing (PMID 29925944)
- Olfml3: single-cell sequencing (PMID 29925944)
- Gbp7: single-cell sequencing (PMID 29925944)
- Tnrc6c: single-cell sequencing (PMID 29925944)
- Il1r1: single-cell sequencing (PMID 29925944)
- Slco2b1 (solute carrier organic anion transporter family, member 2b1): single-cell sequencing (PMID 29925944)
- Ppl: single-cell sequencing (PMID 29925944)
- Prdx1: single-cell sequencing (PMID 29925944)
- Fbxo6: single-cell sequencing (PMID 29925944)
- Apoe (apolipoprotein E): single-cell sequencing (PMID 29925944)
- Mpst: single-cell sequencing (PMID 29925944)
- Cyp7b1: single-cell sequencing (PMID 29925944)
- Igfbp7: single-cell sequencing (PMID 29925944)

Cell type: Schwalie et al.Nature.G3, Adipose tissue
Papers: A stromal cell population that inhibits adipogenesis in mammalian fat depots. Nature 2018 (PMID 29925944)
